Curated Gene Ontology annotations of one organism
Evidence codes: ISS sequence or structural similarity

plasma membrane (cellular component, GO:0005886)
- O96778 (Actin): located in, ISS

Organism: Plectus acuminatus
